Term: acrocallosal syndrome
Species: Homo sapiens
Database: DISEASES (Jensen lab), knowledge channel; confidence from 1 to 5
Description: A syndrome that is an autosomal recessive disorder, which is characterized by corpus callosum agenesis, polydactyly, multiple dysmorphic features, motor and mental retardation.
Identifier: DOID:9250
Synonyms: ACLS; acrocallosal syndromes; acrocallosal syndrome, Schinzel type; hallux duplication, postaxial polydactyly, and absence of corpus callosum; Schinzel acrocallosal syndrome; Schinzel syndrome 1
Parent terms: is a digenic disease; is a syndrome; is a Agenesis of Corpus Callosum

Genes annotated directly (2):
- GLI3 (GLI family zinc finger 3): confidence 5, MedlinePlus
- KIF7 (kinesin family member 7): confidence 5, MedlinePlus
